parathyroid adenoma
Homo sapiens, Harmonizome dataset DISEASES Text-mining Gene-Disease Association Evidence Scores

Set type: disease
Association: gene-disease associations from automated text-mining of biomedical literature
Measurement: association by text-mining

Genes (70):
- PTH (parathyroid hormone)
- MEN1 (menin 1)
- CDC73 (cell division cycle 73)
- CASR (calcium sensing receptor)
- CALCA (calcitonin related polypeptide alpha)
- BSPRY (B-box and SPRY domain containing)
- ALPG (alkaline phosphatase, germ cell)
- ALPP (alkaline phosphatase, placental)
- ALPL (alkaline phosphatase, biomineralization associated)
- RET (ret proto-oncogene)
- CCND1 (cyclin D1)
- PTHLH (parathyroid hormone like hormone)
- TG (thyroglobulin)
- ACP6 (acid phosphatase 6, lysophosphatidic)
- GAST (gastrin)
- CHGA (chromogranin A)
- BFAR (bifunctional apoptosis regulator)
- KCNA3 (potassium voltage-gated channel subfamily A member 3)
- ORAI2 (ORAI calcium release-activated calcium modulator 2)
- BGLAP (bone gamma-carboxyglutamate protein)
- HIP1 (huntingtin interacting protein 1)
- VDR (vitamin D receptor)
- PCYT1A (phosphate cytidylyltransferase 1A, choline)
- C19orf48P (chromosome 19 open reading frame 48, pseudogene)
- ACSBG1 (acyl-CoA synthetase bubblegum family member 1)
- CDKN2D (cyclin dependent kinase inhibitor 2D)
- CIDEB (cell death inducing DFFA like effector b)
- BOK (BCL2 family apoptosis regulator BOK)
- HNRNPF (heterogeneous nuclear ribonucleoprotein F)
- KCNJ16 (potassium inwardly rectifying channel subfamily J member 16)
- HUS1 (HUS1 checkpoint clamp component)
- CDKN2C (cyclin dependent kinase inhibitor 2C)
- PPY (pancreatic polypeptide)
- BCL2L2 (BCL2 like 2)
- LRRC4C (leucine rich repeat containing 4C)
- TRAF4 (TNF receptor associated factor 4)
- TANK (TRAF family member associated NFKB activator)
- TRAF5 (TNF receptor associated factor 5)
- MIR26B (microRNA 26b)
- IL17RC (interleukin 17 receptor C)
- BIRC6 (baculoviral IAP repeat containing 6)
- GHRH (growth hormone releasing hormone)
- FBN2 (fibrillin 2)
- SST (somatostatin)
- TLK2 (tousled like kinase 2)
- CDKN1B (cyclin dependent kinase inhibitor 1B)
- VIP (vasoactive intestinal peptide)
- GCM2 (GCM transcription factor 2)
- ST6GALNAC1 (ST6 N-acetylgalactosaminide alpha-2,6-sialyltransferase 1)
- HAT1 (histone acetyltransferase 1)
- POT1 (protection of telomeres 1)
- MKI67 (marker of proliferation Ki-67)
- RGS5 (regulator of G protein signaling 5)
- CGA (glycoprotein hormones, alpha polypeptide)
- SYT1 (synaptotagmin 1)
- BCL2A1 (BCL2 related protein A1)
- SMUG1 (single-strand-selective monofunctional uracil-DNA glycosylase 1)
- PGK1 (phosphoglycerate kinase 1)
- SOX3 (SRY-box transcription factor 3)
- ALB (albumin)
- VAPA (VAMP associated protein A)
- TPRG1L (tumor protein p63 regulated 1 like)
- SNAP23 (synaptosome associated protein 23)
- CHGB (chromogranin B)
- ANXA2 (annexin A2)
- RIPK2 (receptor interacting serine/threonine kinase 2)
- ABCB1 (ATP binding cassette subfamily B member 1)
- PDHX (pyruvate dehydrogenase complex component X)
- TRPV5 (transient receptor potential cation channel subfamily V member 5)
- FRS2 (fibroblast growth factor receptor substrate 2)
